GO term: carotenoid metabolic process
Species: Mus musculus
Database: Gene Ontology annotations
Description: The chemical reactions and pathways involving carotenoids, tetraterpenoid compounds in which two units of 4 isoprenoid residues joined head-to-tail are themselves joined tail-to-tail.
Identifier: GO:0016116
Synonyms: carotenoid metabolism
Parent terms: is a terpenoid metabolic process
Child terms with annotated genes: carotenoid biosynthetic process (1); carotenoid catabolic process (1); xanthophyll metabolic process (2); beta-carotene metabolic process (1)
Aspect: biological process
Evidence codes: IMP mutant phenotype

Genes annotated directly (1):
- Bco2 (beta-carotene oxygenase 2): involved in, IMP PMID:21106934

Further genes annotated to more specific terms (2):
- Bco1 (beta-carotene oxygenase 1)
- Rpe65 (retinal pigment epithelium 65)
